Organism: Mus musculus
Source: miEAA, miRTarBase mature

microRNAs (2):
mmu-miR-362-5p, mmu-miR-9-5p

microRNA set: Npc2
